# Asceptichrome

Organism: Homo sapiens
Source: DSigDB
Evidence: text mining of abstracts

Genes named with it (8):
- CASP3 (caspase 3): PMID 23640538, 21500984, 23335848, 20347921, 24492497, 19959636
- CD4 (CD4 molecule): PMID 21445040, 22048158, 21980834, 21617352, 24727089
- IL6 (interleukin 6): PMID 20980058, 23159236, 22366969, 24126095, 20059638
- INS (insulin): PMID 23142929, 24673376, 24358218, 23827571, 24105410, 22319626
- PGP (phosphoglycolate phosphatase): PMID 23415994, 21193989, 21057924, 20191617, 20670483
- PTPRC (protein tyrosine phosphatase receptor type C): PMID 20432753, 21781971, 22303450, 23283833, 24824854
- RHO (rhodopsin): PMID 20550967, 19879331, 22361049, 19737878, 21500984, 23335848
- SH3PXD2A (SH3 and PX domains 2A): PMID 22831897, 22458441, 24130443, 24602295, 19914839, 23268622
